# response to hydrostatic pressure

Organism: Canis lupus familiaris
Source: Gene Ontology annotations
Aspect: biological process
Evidence codes: IEA electronic annotation

Any process that results in a change in state or activity of a cell or an organism (in terms of movement, secretion, enzyme production, gene expression, etc.) as a result of a hydrostatic pressure stimulus. Hydrostatic pressure is the force acting on an object in a system where the fluid is at rest (as opposed to moving). The weight of the fluid above the object creates pressure on it.

Genes annotated directly (1):
- ATP2B4 (ATPase plasma membrane Ca2+ transporting 4): involved in, IEA

Further genes annotated to more specific terms (2):
- PLEC (plectin)
- PKD2 (polycystin 2, transient receptor potential cation channel)

Identifier: GO:0051599
Synonyms: response to static fluid pressure
Parent terms: is a response to stress; is a response to water
Child terms with annotated genes: cellular response to hydrostatic pressure (2)
